# negative regulation of cellular response to oxidative stress

Organism: Mus musculus
Source: Gene Ontology annotations
Aspect: biological process
Evidence codes: IDA direct assay; IEA electronic annotation; IMP mutant phenotype; ISO sequence orthology

Any process that stops, prevents or reduces the frequency, rate or extent of cellular response to oxidative stress.

Genes annotated directly (6):
- Tldc2 (TBC/LysM associated domain containing 2): acts upstream of or within, IDA PMID:26668325 | involved in, IEA
- Scly (selenocysteine lyase): acts upstream of or within, IMP (occurs in liver) PMID:22890841
- Meak7 (MTOR associated protein, eak-7 homolog): acts upstream of or within, IDA (occurs in neuron) PMID:26668325 | involved in, IEA
- Ncoa7 (nuclear receptor coactivator 7): acts upstream of or within, IDA (occurs in neuron) PMID:26668325 | involved in, IEA
- Oxr1 (oxidation resistance 1): acts upstream of or within, IDA (occurs in neuron) PMID:26668325; IMP (occurs in neuron) PMID:26668325 | involved in, IEA
- Tbc1d24 (TBC1 domain family, member 24): acts upstream of or within, IDA PMID:26668325 | involved in, IEA

Genes annotated directly: involved in, ISO (4):
Hspb1 Reg3b Rnf146 Tsc1

Identifier: GO:1900408
Synonyms: down regulation of cellular response to oxidative stress; down-regulation of cellular response to oxidative stress; downregulation of cellular response to oxidative stress
Parent terms: is a negative regulation of cellular process; is a regulation of cellular response to oxidative stress; is a negative regulation of response to oxidative stress
Regulates: negatively regulates cellular response to oxidative stress
